# single-stranded DNA helicase activity

Organism: Arabidopsis thaliana
Source: Gene Ontology annotations
Aspect: molecular function
Evidence codes: IBA biological aspect of ancestor; IEA electronic annotation

Catalysis of the reaction: ATP + H2O = ADP + phosphate, in the presence of single-stranded DNA; drives the unwinding of a DNA helix.

Genes annotated directly (2):
- AT1G24290 (AAA-type ATPase family protein): enables, IBA
- emb2411 (DNA replication helicase): enables, IEA

Genes annotated directly: contributes to, IBA (7):
MCM4, MCM2, MCM5, MCM8, MCM9, PRL, MCM3

Further genes annotated to more specific terms (1):
MCM6

Identifier: GO:0017116
Synonyms: single-stranded DNA-dependent ATP-dependent DNA helicase activity; single-stranded DNA-dependent ATPase activity; ssDNA-dependent ATP-dependent DNA helicase activity; ssDNA-dependent ATPase activity
Parent terms: is a DNA helicase activity
Child terms with annotated genes: single-stranded 3'-5' DNA helicase activity (1)
